lipid transport across blood-brain barrier
Gallus gallus, Gene Ontology annotations

The directed movement of lipid molecules passing through the blood-brain barrier.

Identifier: GO:1990379
Synonyms: lipid transport across blood brain barrier
Parent terms: is a lipid transport; is a transport across blood-brain barrier
Aspect: biological process
Evidence codes: IBA biological aspect of ancestor; IEA electronic annotation

Genes annotated directly (3):
- SLC27A1 (solute carrier family 27 member 1): involved in, IEA
- MFSD2A (major facilitator superfamily domain containing 2A): involved in, IBA; IEA
- CD36 (CD36 molecule): involved in, IEA
